cytochrome-c oxidase activity
Bos taurus, Gene Ontology annotations

Catalysis of the reaction: 4 Fe(II)-[cytochrome c] + O2 + 8 H+(in) = 4 Fe(III)-[cytochrome c] + 2 H2O + 4 H+(out).

Identifier: GO:0004129
Synonyms: cytochrome c oxidase activity
Parent terms: is a electron transfer activity; is a proton transmembrane transporter activity; is a oxidoreduction-driven active transmembrane transporter activity; is a oxidoreductase activity, acting on a heme group of donors; is a active monoatomic ion transmembrane transporter activity
Aspect: molecular function
Evidence codes: IBA biological aspect of ancestor; IEA electronic annotation; ISS sequence or structural similarity; TAS traceable author statement

Genes annotated directly (7):
- MT-CO1: contributes to, ISS; IBA | enables, IEA; ISS
- COX4I2 (cytochrome c oxidase subunit 4I2): enables, TAS PMID:11311561
- COX3 (cytochrome c oxidase subunit III): contributes to, IBA | enables, IEA
- COX2 (cytochrome c oxidase subunit II): contributes to, ISS; IBA; IEA | enables, IEA; ISS
- COX1 (cytochrome c oxidase subunit I): contributes to, IBA; IEA | enables, IEA
- MT-CO3: contributes to, IBA | enables, IEA; ISS
- COX5A (cytochrome c oxidase subunit 5A): enables, ISS
